# UMODL1

Organism: Homo sapiens
Source: miEAA, NPInter mature

microRNAs (23):
hsa-miR-103a-2-5p, hsa-miR-107, hsa-miR-1184, hsa-miR-1301-3p, hsa-miR-137-3p, hsa-miR-15a-3p, hsa-miR-15b-3p, hsa-miR-16-1-3p, hsa-miR-195-3p, hsa-miR-19a-3p, hsa-miR-19b-1-5p, hsa-miR-25-3p, hsa-miR-32-3p, hsa-miR-363-3p, hsa-miR-367-3p, hsa-miR-424-3p, hsa-miR-450b-3p, hsa-miR-497-3p, hsa-miR-507, hsa-miR-548l, hsa-miR-557, hsa-miR-92a-1-5p, hsa-miR-92b-3p
